# phosphatidylinositol 3-kinase complex

Organism: Xenopus tropicalis
Source: Gene Ontology annotations
Aspect: cellular component
Evidence codes: IBA biological aspect of ancestor; IEA electronic annotation

A protein complex capable of phosphatidylinositol 3-kinase activity and containing subunits of any phosphatidylinositol 3-kinase (PI3K) enzyme. These complexes are divided in three classes (called I, II and III) that differ for their presence across taxonomic groups and for the type of their constituents. Catalytic subunits of phosphatidylinositol 3-kinase enzymes are present in all 3 classes; regulatory subunits of phosphatidylinositol 3-kinase enzymes are present in classes I and III; adaptor proteins have been observed in class II complexes and may be present in other classes too.

Genes annotated directly (4):
- pik3r5 (phosphoinositide-3-kinase regulatory subunit 5): part of, IBA
- pik3ca (phosphatidylinositol-4,5-bisphosphate 3-kinase catalytic subunit alpha): part of, IEA
- pik3r6 (phosphoinositide-3-kinase regulatory subunit 6): part of, IBA
- pik3cb (phosphatidylinositol-4,5-bisphosphate 3-kinase catalytic subunit beta): part of, IBA

Further genes annotated to more specific terms (8):
pik3c3, pik3cg, atg14, pik3r1, pik3r2, pik3r3, becn1, pik3r4

Identifier: GO:0005942
Synonyms: 1-phosphatidylinositol 3-kinase complex; phosphoinositide 3-kinase complex; PI3K complex
Parent terms: is a transferase complex, transferring phosphorus-containing groups; is a membrane protein complex; part of extrinsic component of membrane
Child terms with annotated genes: phosphatidylinositol 3-kinase complex, class III (4); phosphatidylinositol 3-kinase complex, class I (7)
